Organism: Xenopus tropicalis
Source: Gene Ontology annotations
Aspect: molecular function
Evidence codes: IBA biological aspect of ancestor; IEA electronic annotation

Genes annotated directly (3):
- spo11 (SPO11 initiator of meiotic double strand breaks): enables, IEA
- top2a (DNA topoisomerase II alpha): enables, IEA; IBA
- top2b (DNA topoisomerase II beta): enables, IEA; IBA

GO term: DNA topoisomerase type II (double strand cut, ATP-hydrolyzing) activity
Catalysis of a DNA topological transformation by transiently cleaving a pair of complementary DNA strands to form a gate through which a second double-stranded DNA segment is passed, after which the severed strands in the first DNA segment are rejoined, driven by ATP hydrolysis. The enzyme changes the linking number in multiples of 2.
Identifier: GO:0003918
Synonyms: DNA topoisomerase type II activity
Parent terms: is a DNA topoisomerase activity; is a ATP-dependent activity, acting on DNA
